# ACU codon-amino acid adaptor activity

Organism: Drosophila melanogaster
Source: Gene Ontology annotations
Aspect: molecular function
Evidence codes: ISM sequence model

A triplet codon-amino acid adaptor activity that recognizes an ACU codon.

Genes annotated directly (8):
- tRNA:Thr-AGT-1-6 (transfer RNA:Threonine-AGT 1-6): enables, ISM PMID:26673694
- tRNA:Thr-AGT-1-1 (transfer RNA:Threonine-AGT 1-1): enables, ISM PMID:26673694
- tRNA:Thr-AGT-1-5 (transfer RNA:Threonine-AGT 1-5): enables, ISM PMID:26673694
- tRNA:Thr-AGT-1-7 (transfer RNA:Threonine-AGT 1-7): enables, ISM PMID:26673694
- tRNA:Thr-AGT-1-4 (transfer RNA:Threonine-AGT 1-4): enables, ISM PMID:26673694
- tRNA:Thr-AGT-1-3 (transfer RNA:Threonine-AGT 1-3): enables, ISM PMID:26673694
- tRNA:Thr-AGT-1-2 (transfer RNA:Threonine-AGT 1-2): enables, ISM PMID:26673694
- tRNA:Thr-AGT-2-1 (transfer RNA:Threonine-AGT 2-1): enables, ISM PMID:26673694

Identifier: GO:0033437
Synonyms: ACT codon-amino acid adaptor activity
Parent terms: is a triplet codon-amino acid adaptor activity
